DISEASES Curated Gene-Disease Association Evidence Scores 2025
Organism: Homo sapiens
Source: Harmonizome
Disease gene evidence scores by manual literature curation

Congenital bile acid synthesis defect 2: AKR1D1
Colitis: ABCB1, IL10RA, IL10RB, PTPN2, IL23R, IRF5
  Inflammation of the COLON section of the large intestine (INTESTINE, LARGE), usually with symptoms such as DIARRHEA (often with blood and mucus), ABDOMINAL PAIN, and FEVER. (Experimental Factor Ontology, EFO_0003872)
Achromatopsia: CNGB3, GNAT2, PDE6C, PDE6H, CNGA3
  A color blindness that is characterized by a congenital color vision disorder, the inability to perceive color and to achieve satisfactory visual acuity at high light levels has_material_basis_in autosomal recessive inheritance. (Human Disease Ontology, DOID_13911)
Kuru: PRNP
Xanthomatosis: CYP27A1
  A lipid storage disease that is characterized by the desposition of yellowish cholesterol-rich material in tendons or other body parts. (Human Disease Ontology, DOID_3345)
Adermatoglyphia: SMARCAD1
Histidinemia: HAL
  A histidine metabolism disease that involves a deficiency of the enzyme histidase. (Human Disease Ontology, DOID_0060168)
Acanthoma: KRT1, KRT5, KRT14, ACTB, LGALS7, ACTG1
Xanthinuria: XDH, MOCOS
  A purine-pyrimidine metabolic disorder characterized by deficiency of xanthine oxidase, resulting in excretion of large amounts of xanthine in the urine and the formation of xanthine stones. (Human Disease Ontology, DOID_0060236)
Aspartylglucosaminuria: AGA
  OMIM mapping confirmed by DO. [SN]. (Human Disease Ontology, DOID_0050461)
Acrocephalosyndactylia: MEGF8, TWIST1, RAB23, FGFR2, FGFR1, GLI3
  A synostosis that results_in craniosynostosis and syndactyly. (Human Disease Ontology, DOID_12960)
Fibromyalgia: TAAR1, COMT, HTR2A, ADRB2, SLC6A4
  A chronic disorder of unknown etiology characterized by pain, stiffness, and tenderness in the muscles of neck, shoulders, back, hips, arms, and legs. Other signs and symptoms include headaches, fatigue, sleep disturbances, and painful menstruation. (Experimental Factor Ontology, EFO_0005687)
Gangliosidosis: PSAP, GLB1, HEXA, HEXB, GM2A
beta-mannosidosis: MANBA
  A lysosomal storage disease that has_material_basis_in deficiency of the beta-A-manosidase enzyme resulting in the disruption of N-linked glycoprotein oligosaccharide catabolism. (Human Disease Ontology, DOID_3633)
Leprosy: PACRG, CYP27B1, TLR2, TLR1, LTA, PRKN
  A chronic granulomatous infection caused by MYCOBACTERIUM LEPRAE. The granulomatous lesions are manifested in the skin, the mucous membranes, and the peripheral nerves. Two polar or principal types are lepromatous and tuberculoid. (Experimental Factor Ontology, EFO_0001054)
Hypermethioninemia: GNMT, MAT1A, AHCY
  An amino acid metabolic disorder that involves an excess of the amino acid methionine, in the blood. This condition can occur when methionine is not broken down properly in the body. (Human Disease Ontology, DOID_0050544)
Anencephaly: MTHFR
Polycythemia: EPOR, VHL, EPO, EGLN1, EPAS1, BPGM
  Abnormally high mass or concentration of red blood cells in the blood, either due to an increase in erythropoiesis or a decrease in plasma volume. (Experimental Factor Ontology, EFO_0005804)
Homocystinuria: MTRR, MMADHC, MTHFR, CBS, MTR
  An amino acid metabolic disorder that involves an accumulation of homocysteine in the serum and an increased excretion of homocysteine in the urine. (Human Disease Ontology, DOID_9263)
Nephrosis: LAMB2, NPHS2, NPHS1, PLCE1, WT1
Hemangioma: VHL
  A cell type benign neoplasm that has_physical_basis_in endothelial cells that line blood vessels and is characterised by increased number of normal or abnormal vessels filled with blood. (Human Disease Ontology, DOID_255)
Pemphigus: ATP2C1
Galactosemia: GALK1, GALT, GALE
  A carbohydrate metabolic disorder that involves a defect in galactose metabolism resulting in toxic levels of galactose 1-phosphate in various tissues. (Human Disease Ontology, DOID_9870)
Scleroderma: PTPN22, BANK1, TNFSF4, BLK, IRF5, STAT4
  A rheumatic disease and collagen disease that involves the abnormal growth of connective tissue, which supports the skin and internal organs. (Human Disease Ontology, DOID_419)
Exostosis: EXT2, EXT1
  A hyperostosis that involves formation of new bone on the surface of preexisting bone. (Human Disease Ontology, DOID_203)
Hypochondroplasia: FGFR3
  An osteochondrodysplasia that has_material_basis_in mutation in the FGFR3 gene which affects ossification of cartilage and results_in short limb dwarfism. (Human Disease Ontology, DOID_0080041)
Bradyopsia: RGS9, RGS9BP
Vasculitis: HLA-B, ADA2, SAA2, SAA1
  A vascular disease that is characterized by inflammation of the blood vessels. (Human Disease Ontology, DOID_865)
Urticaria: ADGRE2
  Urticaria is a kind of skin rash notable for pale red, raised, itchy bumps that might also cause a burning or stinging sensation. It is often but not necessarily caused by an allergic reaction. (Experimental Factor Ontology, EFO_0005531)
Prolactinoma: PRL
  OMIM mapping confirmed by DO. [SN]. (Human Disease Ontology, DOID_5394)
